L-aspartate catabolic process
Drosophila melanogaster, Gene Ontology annotations

The chemical reactions and pathways resulting in the breakdown of L-aspartate.

Identifier: GO:0006533
Synonyms: aspartate breakdown; aspartate catabolism; aspartate degradation
Parent terms: is a aspartate metabolic process; is a amino acid catabolic process; is a dicarboxylic acid catabolic process; is a proteinogenic amino acid catabolic process
Aspect: biological process
Evidence codes: IBA biological aspect of ancestor; IDA direct assay

Genes annotated directly (2):
- Got1 (Glutamate oxaloacetate transaminase 1): involved in, IDA PMID:3106567; IDA PMID:823072
- Got2 (Glutamate oxaloacetate transaminase 2): involved in, IBA
